Organism: Homo sapiens
Source: GenCC gene-disease validity submissions

Genes (1):
- DST (dystonin): moderate (autosomal recessive, Ambry Genetics); strong (autosomal recessive, Genomics England PanelApp); strong (autosomal recessive, Labcorp Genetics (formerly Invitae)) PMID:20164846 PMID:22113475; supportive (autosomal recessive, Orphanet) PMID:22113475; 1 more

Disease: epidermolysis bullosa simplex 3, localized or generalized intermediate, with BP230 deficiency
Identifier: MONDO:0014180
